THAP12 (THAP domain containing 12)
Homo sapiens, ChEA3 tissue library, circulatory

Content: genes co-expressed with the factor in samples of this tissue

Co-expressed genes (300):
SNX4, ZC3H15, EXOC1, TAF2, POT1, ZNF146, DCLRE1A, NOL11, TBK1, MTREX, TOP2B, CWC22, CRNKL1, LIG4, PRPF18, TIPRL, ASNSD1, STAG1, CLINT1, ARHGAP21, KBTBD2, NBN, ZMYND11, NOC3L, NAA50,
POLR2B, AP3B1, ZNF180, PALB2, WDR75, IWS1, DHX15, LARS1, USP7, EIF2A, XRN2, LRPPRC, CCDC47, SMARCAD1, UBA2, FERRY3, FBXO28, RMP64, AQR, TWF1, NUP153, TOPBP1, GTF2H1, ZFP91, U2SURP,
PRKAA1, MAP2K4, ZFR, EIF5, ZNF879, ZNF112, NUP133, WAPL, ZMYM4, OPA1, TYW3, AHCTF1, ICE1, COPS2, CEBPG, SHLD3, NUDT21, ETAA1, BMS1, RAB28, RBM12, GFM1, PUM3, BIRC2, RAD17,
ATP11C, DNAJC13, WDR35, ZNF502, MBD2, NOL10, DIS3, TRAPPC11, PPP4R2, MFN1, PPP4R3B, HEATR1, GNL3, ACTR3, DNM1L, PDIK1L, SLTM, CHUK, TPR, MTIF2, OBI1, CDC27, PTPN11, WDR89, NSMAF,
AC084219.2, IDE, HSPA9, ZNF443, PRPF40A, DHX40, TCEA1, TLK2, ECPAS, VPS4B, SETD3, MCMBP, DDX10, MPHOSPH10, GMPS, ZNF322, DDX18, QRSL1, CBLL1, LRRC40, YME1L1, MICU2, IFT74, SMC6, SMC3,
RABGGTB, PLS3, CUL1, THNSL1, RAP1B, UBR1, FIP1L1, WDR47, ERCC8, RABEP1, CDK17, MIA3, MMADHC, KCTD3, WDR3, GTF3C3, UTP25, GNAI3, RBMXL1, TOMM70, VEZT, CANX, ARMC1, HSPA14, MRPL35,
BAZ1B, FSIP1, DDX3X, USP12, SDAD1, UTP20, NEDD1, SF3B1, DDX20, NUP54, CHML, DDX21, ZZZ3, IFT56, GTPBP4, CUL3, RASSF8, PLAA, FAM199X, LPGAT1, LARP1B, MTRF1, EMC2, ATL2, IQGAP1,
UBE2E1, BNIP2, TCERG1, BBS12, ZNF518B, ZNF823, XPO1, IMPACT, CAMSAP2, EIF3A, XPOT, C3orf38, TRIP12, MTDH, ZNF140, SHLD2, MTERF3, ZNF658B, PI4K2B, MRPL19, FASTKD2, TAF4B, SHOC2, ZSCAN29, PPP2CA,
ALS2, CUL4A, RECQL, ZNF134, ZNF311, DDX50, CPSF2, NXT2, ZBTB1, TYW1, FBXO45, EXOSC9, PPP4R3A, METAP2, RRN3, MSH6, BRD7, HTATSF1, ARFIP1, SPTLC1, NAA30, CDC40, EXOC5, USP25, DYNC1LI1,
USP1, ZBTB33, CAND1, LTN1, PSMC6, ZFP62, SUPT16H, RNF6, SNX2, CEP170, RNMT, JAK1, TM9SF3, CCNT1, BCAT1, MAPK6, MAP3K4, USP16, PSMD6, ZBTB24, CLTC, CTD-2331H12.8, LARP7, IBTK, CEP120,
HAUS6, BAG5, ZNF845, CDC5L, EPC2, INTS8, SPDL1, BZW1, PRPF39, ZW10, SIAH1, GLMN, HNRNPK, PDS5A, RBM45, RBM27, TOPORS, ATR, KIF5B, SUCO, ETF1, PARN, CEBPZ, NUP50, NAE1,
MFAP1, RP11-611O2.3, MRPS22, INO80, SCAF8, BRAP, ZNF627, COG3, CD2AP, POGK, CMTM6, SLC30A9, NPM1, FAF2, RHOT1, WASHC4, CEP57, PTPRK, ATP6V1C1, SLU7, PIK3R4, DNAJC2, TRAPPC8, SLC25A24, MIER3
